Relations of Homo sapiens SCAF8 in curated interaction databases, through Pathway Commons

SCAF8 interacts with ACE2 (BioGRID) [PMID 37499664]; ALG13 (BioGRID) [PMID 29395067]; BMI1 (IntAct/BioGRID) [PMID 34316702]; CALML3 (BioGRID) [PMID 33961781]; CDC5L (IntAct/BioGRID) [PMID 11101529, 20467437]; CELF1 (BioGRID) [PMID 29395067]; CEP192 (IntAct) [PMID 35709258]; CNOT9 (BioGRID) [PMID 29395067]; DDRGK1 (BioGRID) [PMID 32807901]; DNPEP (IntAct/BioGRID) [PMID 28514442, 33961781]; DTX2 (BioGRID) [PMID 35198878]; E2F4 (BioGRID) [PMID 35253629]; EFTUD2 (BioGRID) [PMID 28515276]; EGLN3 (BioGRID) [PMID 26972000]; ELAVL1 (BioGRID) [PMID 29395067]; EMC2 (IntAct/BioGRID) [PMID 26496610]; ENO1 (BioGRID) [PMID 22658674]; ESR1 (IntAct/BioGRID) [PMID 31527615]; GIGYF1 (IntAct/BioGRID) [PMID 32296183]; GOLGA2 (IntAct/BioGRID) [PMID 25416956, 31515488]; HECTD1 (BioGRID) [PMID 33711283]; HMGB2 (BioGRID) [PMID 22939629]; HNF4A (BIND) [PMID 14988562]; HNRNPA1 (BioGRID) [PMID 34079125]; HNRNPL (BioGRID) [PMID 28611215].
SCAF8 interacts with HSPD1 (IntAct/BioGRID) [PMID 30021884]; IDE (BioGRID) [PMID 33961781]; INO80B (BioGRID) [PMID 28561026]; JMJD6 (IntAct/BioGRID) [PMID 28514442, 33961781]; JUN (IntAct) [PMID 25609649]; KLHL22 (IntAct/BioGRID) [PMID 28514442, 33961781]; MINDY3 (IntAct/BioGRID) [PMID 26186194, 28514442, 33961781]; MMGT1 (IntAct/BioGRID) [PMID 26496610]; MOV10 (BioGRID) [PMID 22658674]; MTUS2 (IntAct/BioGRID) [PMID 28514442, 33961781]; MYO1C (IntAct/BioGRID) [PMID 26496610]; NAGK (IntAct/BioGRID) [PMID 28514442, 33961781]; NR2C2 (BioGRID) [PMID 30463901]; NTRK1 (BioGRID) [PMID 25921289]; NUP35 (BioGRID) [PMID 32344865]; NXF1 (BioGRID) [PMID 22658674]; PLAAT2 (BioGRID) [PMID 33961781]; PLEKHA4 (BioGRID) [PMID 31091453]; POLR2C (BioGRID) [PMID 34079125]; SHMT2 (BioGRID) [PMID 22658674]; SMG7 (BioGRID) [PMID 29395067]; SNRNP40 (BioGRID) [PMID 37689310]; SP7 (IntAct/BioGRID) [PMID 35140242]; TEX11 (IntAct/BioGRID) [PMID 32296183]; THRSP (BioGRID) [PMID 33961781].
SCAF8 interacts with TLE3 (BioGRID) [PMID 37689310]; TRIM37 (BioGRID) [PMID 32908313]; TRIM67 (BioGRID) [PMID 36215168]; UFL1 (BioGRID) [PMID 32807901]; WWOX (BioGRID) [PMID 24550385]; ZRANB1 (BioGRID) [PMID 35944360].
SCAF8 is in a complex with BCAS2 (CORUM) [PMID 11101529]; BZW1 (CORUM) [PMID 11101529]; CDC5L (CORUM) [PMID 11101529]; CWC15 (CORUM) [PMID 11101529]; DYNC1H1 (CORUM) [PMID 11101529]; GCN1 (CORUM) [PMID 11101529]; HSPA8 (CORUM) [PMID 11101529]; ILF2 (CORUM) [PMID 11101529]; PLRG1 (CORUM) [PMID 11101529]; PPM1D (CORUM) [PMID 11101529]; PPP1CA (CORUM) [PMID 11101529]; PRKDC (CORUM) [PMID 11101529]; PRPF19 (CORUM) [PMID 11101529]; RBMX (CORUM) [PMID 11101529]; SF3B1 (CORUM) [PMID 11101529]; SF3B2 (CORUM) [PMID 11101529]; SF3B4 (CORUM) [PMID 11101529]; SFI1 (CORUM) [PMID 11101529]; SFPQ (CORUM) [PMID 11101529]; SNRPA (CORUM) [PMID 11101529]; SNRPA1 (CORUM) [PMID 11101529]; SNRPD1 (CORUM) [PMID 11101529]; SNRPD2 (CORUM) [PMID 11101529]; SNRPD3 (CORUM) [PMID 11101529]; SRRM1 (CORUM) [PMID 11101529].
SCAF8 is in a complex with SRSF1 (CORUM) [PMID 11101529]; SRSF2 (CORUM) [PMID 11101529]; TCF4 (CORUM) [PMID 11101529]; TOP2A (CORUM) [PMID 11101529].